# West Nile virus lineage 1 excised_polyprotein 1..787 (gene: flavivirus polyprotein)

Organism: Homo sapiens
Source: Enrichr library Virus-Host PPI P-HIPSTer 2020
Set type: human proteins that interact, or are predicted to interact, with a virus or viral protein
Resource: http://phipster.org/

Genes (92):
- GRB2 (growth factor receptor bound protein 2)
- H2BC21 (H2B clustered histone 21)
- CD4 (CD4 molecule)
- CD79A (CD79a molecule)
- ANKRD52 (ankyrin repeat domain 52)
- TLN1 (talin 1)
- ING2 (inhibitor of growth family member 2)
- EZR (ezrin)
- UBD (ubiquitin like modifier D)
- RAD23B (RAD23 nucleotide excision repair protein B)
- ATM (ATM serine/threonine kinase)
- ANXA2 (annexin A2)
- YWHAG (tyrosine 3-monooxygenase/tryptophan 5-monooxygenase activation protein gamma)
- ANXA11 (annexin A11)
- PSME2 (proteasome activator subunit 2)
- LILRB2 (leukocyte immunoglobulin like receptor B2)
- IGSF8 (immunoglobulin superfamily member 8)
- ANXA7 (annexin A7)
- YWHAQ (tyrosine 3-monooxygenase/tryptophan 5-monooxygenase activation protein theta)
- VARS1 (valyl-tRNA synthetase 1)
- HSPA4 (heat shock protein family A (Hsp70) member 4)
- SIRPB2 (signal regulatory protein beta 2)
- HSP90AB1 (heat shock protein 90 alpha family class B member 1)
- ARRB2 (arrestin beta 2)
- EP300 (EP300 lysine acetyltransferase)
- YWHAB (tyrosine 3-monooxygenase/tryptophan 5-monooxygenase activation protein beta)
- PSME1 (proteasome activator subunit 1)
- HSPA8 (heat shock protein family A (Hsp70) member 8)
- BAG3 (BAG cochaperone 3)
- YWHAH (tyrosine 3-monooxygenase/tryptophan 5-monooxygenase activation protein eta)
- GIT2 (GIT ArfGAP 2)
- B2M (beta-2-microglobulin)
- VPREB3 (V-set pre-B cell surrogate light chain 3)
- ILK (integrin linked kinase)
- SNX1 (sorting nexin 1)
- GPA33 (glycoprotein A33)
- PTPRD (protein tyrosine phosphatase receptor type D)
- IGSF9 (immunoglobulin superfamily member 9)
- BIRC2 (baculoviral IAP repeat containing 2)
- YWHAZ (tyrosine 3-monooxygenase/tryptophan 5-monooxygenase activation protein zeta)
- ITGA4 (integrin subunit alpha 4)
- GRK2 (G protein-coupled receptor kinase 2)
- CDKN2A (cyclin dependent kinase inhibitor 2A)
- BRCA1 (BRCA1 DNA repair associated)
- HAPLN2 (hyaluronan and proteoglycan link protein 2)
- THY1 (Thy-1 cell surface antigen)
- STAT1 (signal transducer and activator of transcription 1)
- CUL1 (cullin 1)
- TP53 (tumor protein p53)
- CD8A (CD8 subunit alpha)
- APP (amyloid beta precursor protein)
- FN1 (fibronectin 1)
- CLTC (clathrin heavy chain)
- SQSTM1 (sequestosome 1)
- NFKBIA (NFKB inhibitor alpha)
- TNFRSF1A (TNF receptor superfamily member 1A)
- CSNK2A1 (casein kinase 2 alpha 1)
- PSME3 (proteasome activator subunit 3)
- TRGV3 (T cell receptor gamma variable 3)
- GRIN3A (glutamate ionotropic receptor NMDA type subunit 3A)
- STAT3 (signal transducer and activator of transcription 3)
- SIRPB1 (signal regulatory protein beta 1)
- YWHAE (tyrosine 3-monooxygenase/tryptophan 5-monooxygenase activation protein epsilon)
- PRKAA1 (protein kinase AMP-activated catalytic subunit alpha 1)
- SRC (SRC proto-oncogene, non-receptor tyrosine kinase)
- MPZL3 (myelin protein zero like 3)
- EGFR (epidermal growth factor receptor)
- PTK2 (protein tyrosine kinase 2)
- KIR3DS1 (killer cell immunoglobulin like receptor, three Ig domains and short cytoplasmic tail 1)
- DST (dystonin)
- VCAM1 (vascular cell adhesion molecule 1)
- ZSCAN10 (zinc finger and SCAN domain containing 10)
- SIRPA (signal regulatory protein alpha)
- CTNNB1 (catenin beta 1)
- UBC (ubiquitin C)
- BIRC3 (baculoviral IAP repeat containing 3)
- TRIM28 (tripartite motif containing 28)
- VSTM2B (V-set and transmembrane domain containing 2B)
- LILRB1 (leukocyte immunoglobulin like receptor B1)
- PSMD1 (proteasome 26S subunit, non-ATPase 1)
- TAP1 (transporter 1, ATP binding cassette subfamily B member)
- ARHGEF4 (Rho guanine nucleotide exchange factor 4)
- ESR1 (estrogen receptor 1)
- CUL3 (cullin 3)
- CD244 (CD244 molecule)
- NFKB1 (nuclear factor kappa B subunit 1)
- HSP90AA1 (heat shock protein 90 alpha family class A member 1)
- CTLA4 (cytotoxic T-lymphocyte associated protein 4)
- SMAD3 (SMAD family member 3)
- SFN (stratifin)
- TTN (titin)
- MSN (moesin)
